Organism: Mus musculus
Source: miEAA, GO Annotations indirect mature

microRNAs (50):
mmu-miR-1943-5p, mmu-miR-542-3p, mmu-miR-717, mmu-miR-15a-5p, mmu-miR-3473a, mmu-miR-17-5p, mmu-miR-24-3p, mmu-miR-466e-3p, mmu-miR-3100-3p, mmu-miR-377-3p, mmu-miR-3106-5p, mmu-miR-509-3p, mmu-miR-324-3p, mmu-miR-342-3p, mmu-miR-5135, mmu-miR-674-5p, mmu-miR-546, mmu-miR-375-3p, mmu-miR-155-5p, mmu-miR-882, mmu-miR-3097-3p, mmu-miR-467g, mmu-miR-493-3p, mmu-miR-3089-5p, mmu-miR-3473d,
mmu-miR-3082-5p, mmu-miR-466a-3p, mmu-miR-741-3p, mmu-miR-9-5p, mmu-miR-34b-5p, mmu-miR-185-5p, mmu-miR-669f-3p, mmu-miR-223-3p, mmu-miR-362-5p, mmu-miR-1306-5p, mmu-miR-301b-3p, mmu-miR-370-3p, mmu-miR-297b-3p, mmu-miR-124-3p, mmu-miR-466d-3p, mmu-miR-1195, mmu-miR-669m-3p, mmu-miR-466n-3p, mmu-miR-509-5p, mmu-miR-5046, mmu-miR-3086-5p, mmu-miR-1905, mmu-miR-122-5p, mmu-miR-320-3p, mmu-miR-190a-5p

microRNA set: xenobiotic metabolic process (GO:0006805)
